GO term: clathrin-coated vesicle
Species: Candidozyma auris
Database: Gene Ontology annotations
Description: A vesicle with a coat formed of clathrin connected to the membrane via one of the clathrin adaptor complexes.
Identifier: GO:0030136
Parent terms: is a coated vesicle
Child terms with annotated genes: trans-Golgi network transport vesicle (4); clathrin-coated vesicle membrane (4)
Aspect: cellular component
Evidence codes: IEA electronic annotation

Genes annotated directly (1):
- B9J08_004411: located in, IEA

Further genes annotated to more specific terms (4):
B9J08_003069, CJI97_001576, B9J08_002206, CJI97_003141
